# chorion micropyle formation

Organism: Danio rerio
Source: ZFIN single-gene phenotypes, by affected structure or process
Aspect: biological process

Establishment of the micropyle, a single cone-shaped specialization of the chorion that allows sperm entry into the egg prior to fertilization.

Genes whose perturbation gives this phenotype (2):
- buc (bucky ball): (disrupted) buc<p106re/p106re> ZDB-PUB-080630-14
- wwtr1 (WW domain containing transcription regulator 1): (decreased occurrence) wwtr1<swu46/+> (AB/TU) ZDB-PUB-190105-6; (decreased occurrence) wwtr1<swu46/swu46> (AB/TU) ZDB-PUB-190105-6

Identifier: GO:0046844
Parent terms: is a developmental process involved in reproduction; is a anatomical structure formation involved in morphogenesis; part of egg chorion assembly
